Organism: Xenopus tropicalis
Source: Alliance of Genome Resources disease annotations
Evidence codes: IEA electronic annotation

Associated genes (1):
- gata6 (GATA binding protein 6): implicated via orthology, IEA based on GATA6 (Hsa)

Disease: atrial heart septal defect 9
An atrial heart septal defect that has material basis in heterozygous mutation in the GATA6 gene on chromosome 18q11.
Identifier: DOID:0110114
Synonyms: ASD9; atrial septal defect 9
Parent terms: is a autosomal dominant disease; is a atrial heart septal defect
